repairing
Homo sapiens, Harmonizome dataset GeneRIF Biological Term Annotations

Set type: biological term
Association: gene-biological term associations from literature-supported statements describing functions of genes
Measurement: association by literature curation

Genes (16):
- BRAF (B-Raf proto-oncogene, serine/threonine kinase)
- BRCA1 (BRCA1 DNA repair associated)
- ERCC1 (ERCC excision repair 1, endonuclease non-catalytic subunit)
- EVL (Enah/Vasp-like)
- FANCD2 (FA complementation group D2)
- H2AX (H2A.X variant histone)
- LAMA3 (laminin subunit alpha 3)
- NABP2 (nucleic acid binding protein 2)
- NEIL1 (nei like DNA glycosylase 1)
- OGG1 (8-oxoguanine DNA glycosylase)
- PRKDC (protein kinase, DNA-activated, catalytic subunit)
- RAD51 (RAD51 recombinase)
- RAD51B (RAD51 paralog B)
- RAD51C (RAD51 paralog C)
- RRM2B (ribonucleotide reductase regulatory TP53 inducible subunit M2B)
- SIRT3 (sirtuin 3)
